GDP-Man:Man3GlcNAc2-PP-Dol alpha-1,2-mannosyltransferase activity
Homo sapiens, Harmonizome dataset GO Molecular Function Annotations 2025

Catalysis of the reaction: an alpha-D-Man-(1->3)-[alpha-D-Man-(1->6)]-beta-D-Man-(1->4)-beta-D-GlcNAc-(1->4)-D-GlcNAc-diphosphodolichol + 2 GDP-alpha-D-mannose = an alpha-D-Man-(1->2)-alpha-D-Man-(1->2)-alpha-D-Man-(1->3)-[alpha-D-Man-(1->6)]-beta-D-Man-(1->4)-beta-D-GlcNAc-(1->4)-D-GlcNAc-diphosphodolichol + 2 GDP + 2 H+. This reaction is the transfer of an alpha-D-mannosyl residue from GDP-mannose into lipid-linked oligosaccharide, forming an alpha-(1->2)-D-mannosyl-D-mannose linkage. (Gene Ontology, GO_0004377)

Link: http://amigo.geneontology.org/amigo/term/GO:0004377
Set type: molecular function
Association: gene-molecular function associations from curated gene annotations
Measurement: association by literature curation

Genes (1):
- ALG11 (ALG11 alpha-1,2-mannosyltransferase)
